Mitotic G2-G2/M phases
Homo sapiens, Harmonizome dataset Reactome Pathways 2014

Link: http://www.reactome.org/PathwayBrowser/#/R-HSA-453274
Set type: pathway

Genes (116):
- ACTR1A (actin related protein 1A)
- AJUBA (ajuba LIM protein)
- AKAP9 (A-kinase anchoring protein 9)
- ALMS1 (ALMS1 centrosome and basal body associated protein)
- AURKA (aurora kinase A)
- BORA (BORA aurora kinase A activator)
- BTRC (beta-transducin repeat containing E3 ubiquitin protein ligase)
- CCNA1 (cyclin A1)
- CCNA2 (cyclin A2)
- CCNB1 (cyclin B1)
- CCNB2 (cyclin B2)
- CCNH (cyclin H)
- CCP110 (centriolar coiled-coil protein 110)
- CDC25A (cell division cycle 25A)
- CDC25B (cell division cycle 25B)
- CDC25C (cell division cycle 25C)
- CDK1 (cyclin dependent kinase 1)
- CDK11A (cyclin dependent kinase 11A)
- CDK11B (cyclin dependent kinase 11B)
- CDK2 (cyclin dependent kinase 2)
- CDK5RAP2 (CDK5 regulatory subunit associated protein 2)
- CDK7 (cyclin dependent kinase 7)
- CENPF (centromere protein F)
- CEP131 (centrosomal protein 131)
- CEP135 (centrosomal protein 135)
- CEP152 (centrosomal protein 152)
- CEP164 (centrosomal protein 164)
- CEP192 (centrosomal protein 192)
- CEP250 (centrosomal protein 250)
- CEP290 (centrosomal protein 290)
- CEP41 (centrosomal protein 41)
- CEP43 (centrosomal protein 43)
- CEP57 (centrosomal protein 57)
- CEP63 (centrosomal protein 63)
- CEP70 (centrosomal protein 70)
- CEP72 (centrosomal protein 72)
- CEP76 (centrosomal protein 76)
- CEP78 (centrosomal protein 78)
- CETN2 (centrin 2)
- CKAP5 (cytoskeleton associated protein 5)
- CLASP1 (cytoplasmic linker associated protein 1)
- CNTRL (centriolin)
- CPAP (centrosome assembly and centriole elongation protein)
- CSNK1D (casein kinase 1 delta)
- CSNK1E (casein kinase 1 epsilon)
- CUL1 (cullin 1)
- DCTN1 (dynactin subunit 1)
- DCTN2 (dynactin subunit 2)
- DCTN3 (dynactin subunit 3)
- DYNC1H1 (dynein cytoplasmic 1 heavy chain 1)
- DYNC1I2 (dynein cytoplasmic 1 intermediate chain 2)
- DYNLL1 (dynein light chain LC8-type 1)
- E2F1 (E2F transcription factor 1)
- E2F3 (E2F transcription factor 3)
- EP300 (EP300 lysine acetyltransferase)
- FBXW11 (F-box and WD repeat domain containing 11)
- FOXM1 (forkhead box M1)
- HAUS2 (HAUS augmin like complex subunit 2)
- HSP90AA1 (heat shock protein 90 alpha family class A member 1)
- LIN37 (lin-37 DREAM MuvB core complex component)
- LIN52 (lin-52 DREAM MuvB core complex component)
- LIN54 (lin-54 DREAM MuvB core complex component)
- LIN9 (lin-9 DREAM MuvB core complex component)
- MAPRE1 (microtubule associated protein RP/EB family member 1)
- MNAT1 (MNAT1 component of CDK activating kinase)
- MYBL2 (MYB proto-oncogene like 2)
- NDE1 (nudE neurodevelopment protein 1)
- NEDD1 (NEDD1 gamma-tubulin ring complex targeting factor)
- NEK2 (NIMA related kinase 2)
- NINL (ninein like)
- NUMA1 (nuclear mitotic apparatus protein 1)
- ODF2 (outer dense fiber of sperm tails 2)
- OFD1 (OFD1 centriole and centriolar satellite protein)
- OPTN (optineurin)
- PAFAH1B1 (platelet activating factor acetylhydrolase 1b regulatory subunit 1)
- PCM1 (pericentriolar material 1)
- PCNT (pericentrin)
- PKMYT1 (protein kinase, membrane associated tyrosine/threonine 1)
- PLK1 (polo like kinase 1)
- PLK4 (polo like kinase 4)
- PPP1CB (protein phosphatase 1 catalytic subunit beta)
- PPP1R12A (protein phosphatase 1 regulatory subunit 12A)
- PPP1R12B (protein phosphatase 1 regulatory subunit 12B)
- PPP2CA (protein phosphatase 2 catalytic subunit alpha)
- PPP2CB (protein phosphatase 2 catalytic subunit beta)
- PPP2R1A (protein phosphatase 2 scaffold subunit Aalpha)
- PPP2R1B (protein phosphatase 2 scaffold subunit Abeta)
- PPP2R2A (protein phosphatase 2 regulatory subunit Balpha)
- PRKACA (protein kinase cAMP-activated catalytic subunit alpha)
- PRKAR2B (protein kinase cAMP-dependent type II regulatory subunit beta)
- RAB8A (RAB8A, member RAS oncogene family)
- RBBP4 (RB binding protein 4, chromatin remodeling factor)
- RPS27A (ribosomal protein S27a)
- SDCCAG8 (SHH signaling and ciliogenesis regulator SDCCAG8)
- SFI1 (SFI1 centrin binding protein)
- SKP1 (S-phase kinase associated protein 1)
- SSNA1 (SS nuclear autoantigen 1)
- TUBA1A (tubulin alpha 1a)
- TUBA4A (tubulin alpha 4a)
- TUBB (tubulin beta class I)
- TUBB4A (tubulin beta 4A class IVa)
- TUBB4B (tubulin beta 4B class IVb)
- TUBG1 (tubulin gamma 1)
- TUBG2 (tubulin gamma 2)
- TUBGCP2 (tubulin gamma complex component 2)
- TUBGCP3 (tubulin gamma complex component 3)
- TUBGCP4 (tubulin gamma complex component 4)
- TUBGCP5 (tubulin gamma complex component 5)
- TUBGCP6 (tubulin gamma complex component 6)
- UBA52 (ubiquitin A-52 residue ribosomal protein fusion product 1)
- UBB (ubiquitin B)
- UBC (ubiquitin C)
- WEE1 (WEE1 G2 checkpoint kinase)
- XPO1 (exportin 1)
- YWHAE (tyrosine 3-monooxygenase/tryptophan 5-monooxygenase activation protein epsilon)
- YWHAG (tyrosine 3-monooxygenase/tryptophan 5-monooxygenase activation protein gamma)
